arsenite transmembrane transporter activity
Candida albicans SC5314, Gene Ontology annotations

Enables the transfer of arsenite from one side of a membrane to the other.

Identifier: GO:0015105
Parent terms: is a transmembrane transporter activity
Aspect: molecular function
Evidence codes: IBA biological aspect of ancestor; NAS non-traceable author statement

Genes annotated directly (1):
- ARR3 (Arr3p): enables, NAS PMID:15273122; IBA
